# protein localization to kinetochore involved in kinetochore assembly (GO:1903394)

Organism: Caenorhabditis elegans
Source: WormEnrichr library Coexpression Predicted GO Biological Process 2018
Set type: genes predicted for the term from their co-expression with genes already linked to it

Genes (120):
ani-1 apc-1 apc-17 aspm-1 bmk-1 cep-1 cku-70 coh-4 ctf-4 czw-1 ddx-17 dna-2 drh-3 drp-1 drsh-1 dsh-2 ect-2 efl-1 eftu-2 emb-5 ergo-1 eri-1 F25G6.9 fcd-2 gld-3
glp-1 gon-4 hat-1 hcf-1 hcp-1 hcp-2 hcp-4 hcp-6 him-1 him-17 hira-1 hrde-1 hsr-9 htp-3 icp-1 ifet-1 imb-2 immt-2 isw-1 K12D12.5 klp-19 lem-3 lex-1 lin-35 lin-5
mat-3 mcm-10 mcm-4 mcm-7 meg-4 mel-28 mes-4 met-2 mre-11 msh-2 msh-6 mtr-4 mus-101 mut-7 nasp-1 nasp-2 nmy-2 npp-10 npp-14 npp-15 npp-21 npp-3 npp-5 npp-6 npp-8
orc-1 orc-5 par-4 parg-1 pash-1 pig-1 plk-1 pold-1 pole-1 prmt-9 prp-8 rad-50 rcor-1 rga-3 rnr-1 rpa-1 rpn-2 scc-1 sep-1 sftb-1 sin-3 skp-1 slx-1 smc-4 smgl-2
spd-2 spd-5 spt-16 srgp-1 sun-1 T16G12.6 tbcd-1 tftc-3 tim-1 top-2 tpp-2 uba-2 ubq-1 ubr-5 ulp-2 wee-1.3 xpo-7 zen-4 zyg-12 zyg-9
